# Familial focal epilepsy with variable foci ORPHA:98820

Organism: Homo sapiens
Source: Enrichr library Orphanet Augmented 2021
Set type: genes associated with a disease
Resource: http://www.orphadata.org/

Genes (103):
- ABCA7 (ATP binding cassette subfamily A member 7)
- ACAP1 (ArfGAP with coiled-coil, ankyrin repeat and PH domains 1)
- ACD (ACD shelterin complex subunit and telomerase recruitment factor)
- ANKRD13D (ankyrin repeat domain 13D)
- AP000347
- ARHGAP4 (Rho GTPase activating protein 4)
- ARHGAP45 (Rho GTPase activating protein 45)
- ARHGEF1 (Rho guanine nucleotide exchange factor 1)
- ARRB2 (arrestin beta 2)
- ASCC2 (activating signal cointegrator 1 complex subunit 2)
- ATG16L2 (autophagy related 16 like 2)
- CARMIL2 (capping protein regulator and myosin 1 linker 2)
- CCDC22 (CCC complex scaffolding subunit CCDC22)
- CCDC88B (coiled-coil and HOOK domain protein 88B)
- CCM2 (CCM2 scaffold protein)
- CLK3 (CDC like kinase 3)
- CORO1A (coronin 1A)
- CORO7 (coronin 7)
- CSK (C-terminal Src kinase)
- CTC1 (CST telomere replication complex component 1)
- CTRL (chymotrypsin like)
- CXXC1 (CXXC finger protein 1)
- CYBC1 (cytochrome b-245 chaperone 1)
- DENND4B (DENN domain containing 4B)
- DEPDC5 (DEP domain containing 5, GATOR1 subcomplex subunit)
- DGKZ (diacylglycerol kinase zeta)
- DHPS (deoxyhypusine synthase)
- DUS2 (dihydrouridine synthase 2)
- EEFSEC (eukaryotic elongation factor, selenocysteine-tRNA specific)
- EPS15L1 (epidermal growth factor receptor pathway substrate 15 like 1)
- FAM117A (family with sequence similarity 117 member A)
- FAM78A (family with sequence similarity 78 member A)
- FCHO1 (FCH and mu domain containing endocytic adaptor 1)
- GALT (galactose-1-phosphate uridylyltransferase)
- GGA3 (golgi associated, gamma adaptin ear containing, ARF binding protein 3)
- GMIP (GEM interacting protein)
- GRK2 (G protein-coupled receptor kinase 2)
- GRK6 (G protein-coupled receptor kinase 6)
- HEXD (hexosaminidase D)
- ICAM3 (intercellular adhesion molecule 3)
- IGFLR1 (IGF like family receptor 1)
- ITFG2 (integrin alpha FG-GAP repeat containing 2)
- KCNAB2 (potassium voltage-gated channel subfamily A regulatory beta subunit 2)
- KCTD13 (potassium channel tetramerization domain containing 13)
- KLHDC4 (kelch domain containing 4)
- KRI1 (KRI1 homolog)
- LIMD2 (LIM domain containing 2)
- LRCH4 (leucine rich repeats and calponin homology domain containing 4)
- MAP4K1 (mitogen-activated protein kinase kinase kinase kinase 1)
- MAP4K2 (mitogen-activated protein kinase kinase kinase kinase 2)
- MAST3 (microtubule associated serine/threonine kinase 3)
- MAU2 (MAU2 sister chromatid cohesion factor)
- MIF4GD (MIF4G domain containing)
- MIIP (migration and invasion inhibitory protein)
- MOB3A (MOB kinase activator 3A)
- MTMR14 (myotubularin related protein 14)
- NAA80 (N-alpha-acetyltransferase 80, NatH catalytic subunit)
- NOL12 (nucleolar protein 12)
- NPRL2 (NPR2 like, GATOR1 complex subunit)
- NPRL3 (NPR3 like, GATOR1 complex subunit)
- PCIF1 (phosphorylated CTD interacting factor 1)
- PHF12 (PHD finger protein 12)
- PHKG2 (phosphorylase kinase catalytic subunit gamma 2)
- POLM (DNA polymerase mu)
- PPIL2 (peptidylprolyl isomerase like 2)
- PPP6R1 (protein phosphatase 6 regulatory subunit 1)
- PRKD2 (protein kinase D2)
- PRR14 (proline rich 14)
- R3HDM4 (R3H domain containing 4)
- RBM38 (RNA binding motif protein 38)
- RGS14 (regulator of G protein signaling 14)
- RNF166 (ring finger protein 166)
- SAP25 (Sin3A associated protein 25)
- SDR39U1 (short chain dehydrogenase/reductase family 39U member 1)
- SEPTIN1 (septin 1)
- SF1 (splicing factor 1)
- SFI1 (SFI1 centrin binding protein)
- SGF29 (SAGA complex associated factor 29)
- SHKBP1 (SH3KBP1 binding protein 1)
- SIPA1 (signal-induced proliferation-associated 1)
- SLC25A39 (solute carrier family 25 member 39)
- SMAP2 (small ArfGAP2)
- SUGP1 (SURP and G-patch domain containing 1)
- TAFAZZIN (tafazzin, phospholipid-lysophospholipid transacylase)
- TBC1D10C (TBC1 domain family member 10C)
- TBC1D25 (TBC1 domain family member 25)
- TEPSIN (TEPSIN adaptor related protein complex 4 accessory protein)
- TMEM86B (transmembrane protein 86B)
- TRABD (TraB domain containing)
- TRAPPC14 (trafficking protein particle complex subunit 14)
- TYK2 (tyrosine kinase 2)
- UBA52 (ubiquitin A-52 residue ribosomal protein fusion product 1)
- USP20 (ubiquitin specific peptidase 20)
- WAS (WASP actin nucleation promoting factor)
- WASH6P (WASP family homolog 6, pseudogene)
- WRAP73 (WD repeat containing, antisense to TP73)
- XPO6 (exportin 6)
- YY1AP1 (YY1 associated protein 1)
- ZBTB48 (zinc finger and BTB domain containing 48)
- ZNF276 (zinc finger protein 276)
- ZNF335 (zinc finger protein 335)
- ZNF341 (zinc finger protein 341)
- ZNF76 (zinc finger protein 76)
